# ZSCAN32 (zinc finger and SCAN domain containing 32)

Organism: Homo sapiens
Source: ChEA3 tissue library, lung
Content: genes co-expressed with the factor in samples of this tissue

Co-expressed genes (300):
RP11-10K17.3, RP11-134E15.1, RP11-12A20.11, OGFOD2, LA16C-306E5.2, AC011998.4, RP11-789L4.1, RP11-27I1.4, RP11-588L15.1, POLDIP2, INTS14, YWHAEP1, ZNF174, RP11-157L3.6, RP11-718B12.5, MRPS31P4, DUS2, RP11-335F8.2, KRTAP5-9, CCDC51, COQ9, GPN1, RIOX1, RITA1, MGAT2,
CTD-2571L23.9, WASHC2FP, CYCSP52, RPL6P12, FADD, RP11-767N6.2, SMURF2P1, GLUD2, OVCA2, FAM86C1P, RP11-211N8.3, RP11-145E5.5, GJA9, RP11-727A23.1, GAPDHS, AC015977.5, FTCDNL1, BMS1, NOL12, RP11-834C11.7, RPL17P41, GTF2IP9, RBFA, RCN1, SMIM2,
KRT18P19, NOB1, MTX1, ATG101, GCSHP5, NOL10, BMS1P7, LRIF1, HMGN2P27, BEND3P3, AGAP10P, HSPA14, STRIP1, PDE4DIPP4, ZFP90, RP11-64D22.5, SYNJ2BP-COX16, FAM86DP, SUV39H1, ABCF2, WDR77, GTF2IP5, NANP, AC092835.2, PARG,
RBM4B, NIFK, TPBGL, GBA1LP, CTD-2116N17.1, AC093724.2, BEND3P1, FAM91A1, ZNF512, SVIL2P, EIF2B2, RP11-894J14.5, RP11-228M15.1, AC005251.3, SNX18P26, HARS2, MRPS27, PEX12, RNF2P1, XXBAC-B562F10.12, POC5, MRPL44, AC023908.1, RP11-1280N14.3, GEMIN5,
DEFB109D, SNW1, KCNE5, SMYD5, DEFB109A, AC213203.1, TMEM209, LDAH, ZW10, MTND4LP5, GNPNAT1, RP13-279N23.2, GTF2IP14, LA16C-60H5.7, TUBA1B, FAF2, BMS1P4, POLR2B, ALX3, CTD-2313N18.7, NARS2, E2F4, NUP37, ULK4P3, ZNF140,
PRR13P1, MRPS2, SLC25A1P5, FAM86FP, DCST1, FOXD3, OBI1, ADAM21, HNRNPA1L2, PWP1, ATP5F1B, TMEM102, MRM1, RCC1L, ZCCHC7, YTHDF3, GARS1, DDX31, FAM201B, AC012513.4, CCT7, GNPDA1, RP11-343C2.9, SPDYE8, CIAO1,
SAA2-SAA4, CDRT15P1, MED27, RPS20P15, CDRT15, RNF26, TEN1, POLR1B, MRPL45, ESRRAP2, GOLGA8DP, RP11-134G8.6, TDH, CTC-470C15.1, AGAP7P, PRIM2, ZNRF2P2, PARP2, THUMPD3, EFTUD2, PYY2, PRPF31, ZNF550, RP11-645C24.4, RP11-1277A3.2,
TTC4, WDCP, EIF4E2, HMGN2P38, SMG8, UBE2Q2P16, RP11-795F19.5, KRT8P37, RP11-98L12.2, PRMT5, CFAP20, DFFBP1, ZNF420, MAP6D1, ORC5, CTD-2574D22.6, ADSL, BTNL10P, GLE1, C6orf47, ULK4P2, METAP1, CROCCP4, RP11-23J9.7, CSPG4P5,
RP11-551L14.8, RP11-123K3.4, BZW2, RPSAP41, EEF2KMT, CHCHD3, CCL27, AC025263.3, AC010642.2, SPDYE12, CPSF1P1, AC243587.1, HMGN2P5, SLC25A15, SORD2P, KIZ, KDM8, TIMCC, C1orf216, FAM25A, RPS10P14, RP11-613H2.1, MRPL46, SAPCD1, RP11-402G3.3,
SUGT1P1, PFN1P4, PHF23, TRAP1, VPS11, ERCC8, EPRS1, MBLAC1, MCTS2, AC009120.3, RP11-346J10.2, TANGO6, PCBP2P1, PPIL1, RP11-250H24.2, UTP14A, FAM91A3P, SPACA3, RP11-568K15.2, SLC30A5, GPS1, RP11-1221G12.2, ANTXRLP1, HCG27, NUP88,
MRPL35P3, ALKBH2, PIGU, NUPR2, ULK4P1, PIAS4, RP11-475I24.9, AL450992.6, CSNK1G1, ESS2, ZBTB9, GRHPR, TRGV1, RP11-192N10.2, RP3-461F17.3, PDZK1P1, ZNF559-ZNF177, ATP6V0E2, RP11-392E22.5, XX-FW81066F1.2, RFPL2, RP11-508N22.9, ZBTB45P1, RP3-511B24.5, HENMT1,
SIGMAR1, RP11-690I21.3, FXYD6-FXYD2, MDH1, TRIAP1, RPL23AP34, PFN1P6, CEBPZ, CTD-2285G11.1, FAM25BP, COX7BP2, FASTKD3, RP11-576N17.3, AATF, DDX49, ZNF749, RP11-578F21.3, C1QBP, TUBG1, SLC37A4, IFITM4P, PREP, TRIM26BP, RP11-236F9.2, CASP8AP2
